Cancer stem cell, Undefined, Small Cell Lung Cancer
Mus musculus, CellMarker 2.0

Papers: Biologic characteristics of the side population of human small cell lung cancer cell line H446. Chinese journal of cancer 2010 (PMID 20193106) | A candidate Chinese medicine preparation-Fructus Viticis Total Flavonoids inhibits stem-like characteristics of lung cancer stem-like cells. BMC complementary and alternative medicine 2016 (PMID 27633248)
Tissue: Undefined
Condition: Small Cell Lung Cancer

Marker genes (4):
- Cd44 (CD44 antigen): experiment (PMID 27633248)
- Prom1 (prominin 1): reported as CD133; experiment (PMID 20193106, 27633248)
- Abcg2 (ATP binding cassette subfamily G member 2 (Junior blood group)): experiment (PMID 20193106)
- Aldh1a1 (aldehyde dehydrogenase family 1, subfamily A1): experiment (PMID 27633248)
